Organism: Rattus norvegicus
Source: miEAA, miRWalk GO mature

microRNAs (1):
rno-miR-21-5p

microRNA set: GO0046875 ephrin receptor binding
